Organism: Homo sapiens
Source: TFLink, small-scale evidence

Targets (1):
- SLC5A1 (solute carrier family 5 member 1): inferred by curator [TRRUST]; PMID 29087512, 18656622

Transcription factor: GATA5 (GATA binding protein 5)
